# ADENOCARCINOMA CELL LINE

Organism: Homo sapiens
Source: Enrichr library TISSUES Curated 2025
Set type: genes or proteins expressed in a tissue or cell type
Resource: https://tissues.jensenlab.org/Search

Genes (26):
RRP7A CD47 PRSS58 ENTPD4 TACC1 PQBP1 RARRES2 MMACHC HLA-E MUC17 UBE2E3 RAMAC TSHR NAA15 EMCN PPHLN1 CNPY2 LGALS3 PLAAT4 TP53 CTSE ITM2C TTC39C RIPK2 TMCO1
VMA12
